GO term: mannan metabolic process
Species: Arabidopsis thaliana
Database: Gene Ontology annotations
Description: The chemical reactions and pathways involving mannan, a group of polysaccharides containing a backbone composed of a polymer of D-mannose units.
Identifier: GO:0010412
Synonyms: mannan metabolism
Parent terms: is a cell wall polysaccharide metabolic process
Child terms with annotated genes: mannan biosynthetic process (2)
Aspect: biological process
Evidence codes: IDA direct assay

Genes annotated directly (1):
- MAN2 (Glycosyl hydrolase superfamily protein): acts upstream of or within, IDA PMID:26706067

Further genes annotated to more specific terms (2):
- MSR1 (O-fucosyltransferase family protein)
- MSR2 (O-fucosyltransferase family protein)
